Organism: Homo sapiens
Source: TISSUES (Jensen lab), knowledge channel; confidence from 1 to 5
Aspect: BrendaTissueOBO

Genes annotated directly: confidence 4, UniProtKB-RC (280):
ABCB5, ABCC3, ABCE1, ADGRE5, ADGRG1, AHCY, AK2, ALAS1, ALDH1L1, ALDH9A1, ALDOA, ANXA13, ANXA2, ANXA3, ANXA7, ASMTL, ASPM, ASS1, ATAD3A, ATIC, ATP5F1A, ATP7A, ATP8B1, ATXN2L, AXL,
B3GALT1, B3GALT5, B7Z8C9_HUMAN, BCL2L1, BCLAF1, BRAF, BTF3, CACYBP, CAD, CALR, CAMLG, CAPRIN1, CARS2, CASK, CBX8, CCKBR, CCT7, CD44, CDC20, CDC25C, CDH17, CDK5RAP3, CDX1, CDX2, CEACAM1,
CFLAR, CHEK2, CHORDC1, CKB, CLCN3, CLDN7, CLIC5, CLNS1A, CMPK1, CNDP2, COL3A1, COPZ1, CTNNA1, CTNNB1, CTSZ, CUL3, CWC27, CXCL17, DCAF8, DDOST, DEAF1, DNAAF5, DSG2, DUSP18, DYRK1B,
E2F4, E2F5, EEF1A1, EEF1D, EI24, EIF3E, EIF3K, EIF6, ENC1, ENO1, ENTR1, EPCAM, EREG, EWSR1, FAM110B, FERMT1, FERMT2, FGFR3, FKBP2, FOXH1, FOXM1, FTH1, FURIN, G3BP1, G3BP2,
GADD45A, GADD45B, GADD45G, GADD45GIP1, GALNT10, GAPDH, GLS, GNB3, GOLGA2, GOSR1, GPA33, GPRC5A, GSTP1, GTF2I, GUCY2C, HAUS5, HDAC5, HMOX2, HNRNPA0, HNRNPDL, HNRNPF, HSP90AB1, HSPA5, HSPA8, HSPA9,
HSPD1, HSPH1, IFT38, IGF2BP2, IL37, INO80B, IQCB1, IQGAP1, ISX, ITPA, JAK1, KCTD5, KIF18A, KRAS, KRT18, KRT7, KRT8, LARP1, LARP4, LGALS4, LGALS8, LITAF, LPAR2, LRPPRC, LRRC66,
MACC1, MAP2K2, MAP4, MBNL2, MCM2, MDM4, MIS18BP1, MRPL49, MTDH, MYH14, MYO10, NAPEPLD, NCF2, NDUFB9, NEMF, NIP7, NOS2, NOTUM, NOXA1, NPM1, NR4A1, OCLN, OTUD4, P4HB, PABPC1,
PARP1, PDE5A, PDGFRA, PDIA3, PEX19, PGK1, PHB2, PHC2, PKP3, PLEKHM1, PPP1CA, PPP1CB, PPP1CC, PPP6R3, PRDX2, PRPS1, PRRC2B, PRRC2C, PSMB6, PTBP1, PTGES, PTK7, PTOV1, PYCR1, PYCR2,
PYGB, Q2LD45_HUMAN, QDPR, RAB19, RAB21, RAB22A, RAB23, RAN, RAP1B, REG4, RMC1, RNASEL, RNF43, RNGTT, RPL13, RPL24, RPL3, RPL9, RPRD1A, RPS15A, RPS20, RPS29, RPS3, RPS6, RPS8,
RTEL1, RUVBL1, RUVBL2, SDCCAG8, SEL1L3, SLC11A2, SLC25A3, SLC35A3, SLC39A10, SMAD2, SMAD3, SMU1, SND1, SNRPA1, SRP14, SRRM1, SRRM2, SRSF1, SSR2, ST3GAL4, STARD10, STUB1, SULT1A1, SUMO1, SYMPK,
TDRD6, TGM2, THRAP3, TP53I11, TP53I3, TPI1, TPM3, TSHZ1, TSPAN8, TYMS, U2AF1L4, U2AF2, UBE2K, UBE2S, UBE2V1, UBE2V2, UBXN11, UMPS, USH1C, VIRMA, VTA1, WARS1, WDR77, WSB2, WWOX,
YWHAB, YWHAG, ZG16, ZMYND11, ZNF468

Term: colonic cancer cell
A malignant tumour arising from the inner wall of the large intestine.
Identifier: BTO:0000586
Parent terms: is a gastrointestinal cancer cell
Child terms with annotated genes: colonic adenocarcinoma cell (77); colorectal adenocarcinoma cell (77)
